gonadal primordium
Caenorhabditis elegans, WormBase anatomy annotations

a region around premature germline, consists of cells of pedigree Z1 and Z4, which develops to become the somatic gonad.

Identifier: WBbt:0008366
Parent terms: is a body region
Child terms with annotated genes: somatic gonad precursor (3069); gonadal primordium male (1); gonadal primordium hermaphrodite (15)
Further genes annotated only to more specific terms: 3076

Genes expressed here (4):
- dgn-1 (Dystroglycan 1): WBPaper00027321
- emb-9 (Collagen alpha-1(IV) chain): WBPaper00002813
- trd-1 (Tetratricopeptide repeat-containing protein trd-1): WBPaper00046112
- wrm-1 (Armadillo repeat-containing protein wrm-1): WBPaper00046304

Genes expressed here: WBPaper00041419 (5):
- aha-1 (Aryl hydrocarbon receptor nuclear translocator homolog)
- aly-2 (Chromatin target of PRMT1 protein C-terminal domain-containing protein)
- C34F6.9 (USP domain-containing protein)
- egl-27 (Egg-laying defective protein 27;GATA-type domain-containing protein)
- hrpc-1 (RRM domain-containing protein)
